Organism: Drosophila melanogaster
Source: Gene Ontology annotations
Aspect: biological process
Evidence codes: IBA biological aspect of ancestor; IDA direct assay; IEA electronic annotation; IEP expression pattern; IMP mutant phenotype; ISS sequence or structural similarity; NAS non-traceable author statement; TAS traceable author statement

Genes annotated directly (50):
- pdm3 (pou domain motif 3): involved in, IMP PMID:18614681
- Or49b (Odorant receptor 49b): involved in, NAS PMID:10458908; IEA
- Trhn (Tryptophan hydroxylase neuronal): acts upstream of, IMP PMID:17376153
- Kap3 (Kinesin associated protein 3): involved in, IMP PMID:21233284
- Tk (Tachykinin): involved in, IMP PMID:16289899
- Obp56a (Odorant-binding protein 56a): involved in, IEP PMID:11238251; IBA; IEA
- mys (myospheroid): involved in, IMP PMID:16763085
- Or33a (Odorant receptor 33a): involved in, NAS PMID:10069338; IEP PMID:10089887; NAS PMID:10089887; IEA
- Or47a (Odorant receptor 47a): involved in, NAS PMID:10069338; IEP PMID:10089887; NAS PMID:10089887; IEA
- Or22b (Odorant receptor 22b): involved in, NAS PMID:10069338; IEP PMID:10089887; NAS PMID:10089887; IEA
- Obp56d (Odorant-binding protein 56d): involved in, IEP PMID:11729153; IBA; IEA
- eag (ether a go-go): involved in, NAS PMID:11715043
- geko (geko): involved in, IMP PMID:10992166
- Dyrk2 (Dual-specificity tyrosine phosphorylation-regulated kinase 2): involved in, IMP PMID:24146926
- Oct-TyrR (Octopamine-Tyramine receptor): involved in, IMP PMID:10713442
- Arr2 (Arrestin 2): involved in, IMP PMID:15627264; IEA
- OS9 (Olfactory-specific 9): involved in, IEP PMID:8021646
- Obp56h (Odorant-binding protein 56h): involved in, IEP PMID:11238251; IBA
- Or49a (Odorant receptor 49a): involved in, NAS PMID:10458908; IEA
- rdgB (retinal degeneration B): involved in, IMP PMID:1556632
- Or42b (Odorant receptor 42b): involved in, IMP PMID:17596338; IEA
- Klp68D (Kinesin-like protein at 68D): involved in, IMP PMID:21233284
- Or43a (Odorant receptor 43a): involved in, NAS PMID:10069338; IEP PMID:10089887; NAS PMID:10089887; IEA
- Obp69a (Odorant-binding protein 69a): involved in, IMP PMID:29630598; IBA; IEA
- Arr1 (Arrestin 1): involved in, IMP PMID:15627264; IEA
- Cam (Calmodulin): involved in, IMP PMID:27686128
- lush (lush): involved in, IDA PMID:18585358; IMP PMID:9755202; IBA; IEA
- Or83a (Odorant receptor 83a): involved in, IMP PMID:15339651; IEA
- Or22a (Odorant receptor 22a): involved in, NAS PMID:10069338; IEP PMID:10089887; NAS PMID:10089887; IMP PMID:12628173; 2 more
- rdgA (retinal degeneration A): involved in, IMP PMID:18448651
- Or46a (Odorant receptor 46a): involved in, NAS PMID:10069338; NAS PMID:10089887; NAS PMID:10458908; IEA; 1 more
- Or33b (Odorant receptor 33b): involved in, NAS PMID:10069338; IEP PMID:10089887; NAS PMID:10089887; IEA
- Or23a (Odorant receptor 23a): involved in, NAS PMID:10069338; IEP PMID:10089887; NAS PMID:10089887; IEA
- iav (inactive): involved in, ISS PMID:10798390
- Orco (Odorant receptor co-receptor): involved in, NAS PMID:11481464; TAS PMID:12593988; IDA PMID:15339651; IEA
- Or43b (Odorant receptor 43b): involved in, NAS PMID:10069338; NAS PMID:10458908; TAS PMID:11481464; IMP PMID:17372215; 2 more
- Or67d (Odorant receptor 67d): involved in, IEA; ISS
- Or22c (Odorant receptor 22c): involved in, NAS PMID:10069338; IEA
- Or59c (Odorant receptor 59c): involved in, NAS PMID:10069338; NAS PMID:10089887; IEA
- Or2a (Odorant receptor 2a): involved in, NAS PMID:10069338; IEP PMID:10089887; NAS PMID:10458908; IEA
- Or59a (Odorant receptor 59a): involved in, NAS PMID:10069338; NAS PMID:10089887; IEA; ISS PMID:10089887
- Obp85a (Odorant-binding protein 85a): involved in, ISS
- Or47b (Odorant receptor 47b): involved in, NAS PMID:10069338; IEA
- SKIP (Shal K[+] channel interacting protein): involved in, IMP PMID:22530061
- Galphaq (G protein alpha subunit q): involved in, IMP PMID:18448651
- Klp64D (Kinesin-like protein at 64D): involved in, IMP PMID:21233284
- Or33c (Odorant receptor 33c): involved in, NAS PMID:10069338; IEP PMID:10089887; NAS PMID:10089887; NAS PMID:10458908; 1 more
- Or85e (Odorant receptor 85e): involved in, IEP PMID:10089887; IEA
- Or24a (Odorant receptor 24a): involved in, NAS PMID:10069338; IEA
- Or59b (Odorant receptor 59b): involved in, NAS PMID:10069338; NAS PMID:10089887; IEA

Genes annotated directly: involved in, IBA; IEA (4):
- Obp19a (Odorant-binding protein 19a)
- Obp56e (Odorant-binding protein 56e)
- Obp83a (Odorant-binding protein 83a)
- Obp83b (Odorant-binding protein 83b)

Genes annotated directly: involved in, IBA (23):
- Obp56c (Odorant-binding protein 56c)
- Obp47a (Odorant-binding protein 47a)
- Obp8a (Odorant-binding protein 8a)
- Obp56g (Odorant-binding protein 56g)
- Obp99a (Odorant-binding protein 99a)
- Obp28a (Odorant-binding protein 28a)
- Obp19d (Odorant-binding protein 19d)
- Obp99d (Odorant-binding protein 99d)
- Obp57e (Odorant-binding protein 57e)
- Obp56f (Odorant-binding protein 56f)
- Obp83g (Odorant-binding protein 83g)
- Obp56i (Odorant-binding protein 56i)
- Obp57c (Odorant-binding protein 57c)
- Obp83ef (Odorant-binding protein 83ef)
- Obp19b (Odorant-binding protein 19b)
- Obp57d (Odorant-binding protein 57d)
- Obp83cd (Odorant-binding protein 83cd)
- Obp19c (Odorant-binding protein 19c)
- Obp51a (Odorant-binding protein 51a)
- Obp56b (Odorant-binding protein 56b)
- Obp44a (Odorant-binding protein 44a)
- Obp99b (Odorant-binding protein 99b)
- Obp99c (Odorant-binding protein 99c)

Genes annotated directly: involved in, IEA (36):
- Or92a (Odorant receptor 92a)
- Or63a (Odorant receptor 63a)
- Or45a (Odorant receptor 45a)
- Or85b (Odorant receptor 85b)
- Or83c (Odorant receptor 83c)
- Or85d (Odorant receptor 85d)
- Or67b (Odorant receptor 67b)
- Or56a (Odorant receptor 56a)
- Or1a (Odorant receptor 1a)
- Or65b (Odorant receptor 65b)
- Or45b (Odorant receptor 45b)
- Or19b (Odorant receptor 19b)
- Or19a (Odorant receptor 19a)
- Or65a (Odorant receptor 65a)
- Or85a (Odorant receptor 85a)
- Or65c (Odorant receptor 65c)
- Or98b (Odorant receptor 98b)
- Or69a (Odorant receptor 69a)
- Or42a (Odorant receptor 42a)
- Or94a (Odorant receptor 94a)
- Or82a (Odorant receptor 82a)
- Or94b (Odorant receptor 94b)
- Or71a (Odorant receptor 71a)
- Or9a (Odorant receptor 9a)
- Or98a (Odorant receptor 98a)
- Or10a (Odorant receptor 10a)
- Or13a (Odorant receptor 13a)
- Or67c (Odorant receptor 67c)
- Or74a (Odorant receptor 74a)
- Or67a (Odorant receptor 67a)
- Or7a (Odorant receptor 7a)
- Or85f (Odorant receptor 85f)
- Or35a (Odorant receptor 35a)
- Or30a (Odorant receptor 30a)
- Or85c (Odorant receptor 85c)
- Or88a (Odorant receptor 88a)

Further genes annotated to more specific terms (18):
acj6, Amt, ATP8B, CG42260, Gr21a, Ir25a, Ir64a, Ir75a, Ir75b, Ir75c, Ir76a, Ir76b, Ir84a, Ir8a, Ir92a, Rh50, Snmp1, TkR99D

GO term: sensory perception of smell
The series of events required for an organism to receive an olfactory stimulus, convert it to a molecular signal, and recognize and characterize the signal. Olfaction involves the detection of chemical composition of an organism's ambient medium by chemoreceptors. This is a neurological process.
Identifier: GO:0007608
Synonyms: olfaction; scent perception; sense of smell; smell perception
Parent terms: is a sensory perception of chemical stimulus
Child terms with annotated genes: detection of chemical stimulus involved in sensory perception of smell (79)
